Organism: Homo sapiens
Source: CellMarker 2.0
Tissue: Thyroid
Condition: normal

Marker genes (2):
- PAX8 (paired box 8): experiment (PMID 34916298)
- NKX2-1 (NK2 homeobox 1): reported as NKX2.1; experiment (PMID 34916298)

Cell type: Follicular cell, Thyroid
Papers: Adult mouse and human organoids derived from thyroid follicular cells and modeling of Graves' hyperthyroidism. Proceedings of the National Academy of Sciences of the United States of America 2021 (PMID 34916298)
